Organism: Candida albicans SC5314
Source: Gene Ontology annotations
Aspect: biological process
Evidence codes: IBA biological aspect of ancestor

Genes annotated directly (2):
- DED81 (asparagine--tRNA ligase): involved in, IBA
- CAALFM_C703640CA (asparagine--tRNA ligase): involved in, IBA

GO term: asparaginyl-tRNA aminoacylation
The process of coupling asparagine to asparaginyl-tRNA, catalyzed by asparaginyl-tRNA synthetase. The asparaginyl-tRNA synthetase is a class-II synthetase. The activated amino acid is transferred to the 3'-OH group of an asparagine-accetping tRNA.
Identifier: GO:0006421
Parent terms: is a tRNA aminoacylation for protein translation
